# NON RARE IN EUROPE: Congenital isolated thyroxine-binding globulin deficiency ORPHA:209893

Organism: Homo sapiens
Source: Enrichr library Orphanet Augmented 2021
Set type: genes associated with a disease
Resource: http://www.orphadata.org/

Genes (101):
ABCG8, SLCO1B1, G6PC1, UGT2A3, SERPINA6, SLC22A7, F9, PAH, SERPINA4, ABCG5, AKR1C4, APCS, F13B, AGXT2, MAT1A, SLC17A2, IGFBP1, NR0B2, ITIH1, ACOT12, APOB, UGT2B27P, HABP2, AMBP, F2,
F11, FGA, UGT2B4, SLC17A1, SERPINC1, SLC22A10, UROC1, SERPINA7, APOA4, INHBC, UGT2B10, A1CF, ORM1, SAA4, AFM, VTN, FGB, SLC28A1, SULT2A1, NAT8, MTTP, AKR1D1, SMLR1, TTR, APOA2,
PRODH2, CCND2P1, AGXT, CRP, C8A, BAAT, SERPIND1, C8B, ORM2, CPB2, TM4SF5, HAO2, CFHR5, AHSG, ALB, C3P1, PLA2G12B, APOH, OTC, FGG, CREB3L3, TAT, SLC2A2, PON1, ITIH2,
F7, ENPP7, CFHR2, HPX, SLC25A47, ITIH3, HPR, RBP4, SERPINA11, PROC, HAO1, APOA1, ANGPTL8, OR10J6P, GC, MBL2, FGL1, KNG1, CPN1, APOA5, OIT3, FETUB, KARS1P2, FABP1, APOC3,
NR1H4
